Organism: Homo sapiens
Source: Enrichr library Descartes Cell Types and Tissue 2021
Set type: marker genes of a cell type
Resource: https://descartes.brotmanbaty.org/bbi/human-gene-expression-during-development/

Genes (9):
- MCHR2-AS1 (MCHR2 antisense RNA 1)
- RN7SKP76 (RN7SK pseudogene 76)
- LGALS13 (galectin 13)
- MEIS2 (Meis homeobox 2)
- NPY (neuropeptide Y)
- GABRG1 (gamma-aminobutyric acid type A receptor subunit gamma1)
- OFCC1 (orofacial cleft 1 candidate 1 (pseudogene))
- TFAP2E (transcription factor AP-2 epsilon)
- C1QL2 (complement C1q like 2)

Set: Amacrine cells in Eye
